Coloboma of optic disc
Homo sapiens, DisGeNET, curated associations

UMLS: C0155299
Class: Disease or Syndrome

Associated genes (5):
- PAX6 (paired box 6): score 0.71; CTD, GENOMICS_ENGLAND, ORPHANET, UNIPROT; 5 papers
- SPINT2 (serine peptidase inhibitor, Kunitz type 2): score 0.31; GENOMICS_ENGLAND; 1 papers
- SALL2 (spalt like transcription factor 2): score 0.30; ORPHANET; 1 papers
- FZD5 (frizzled class receptor 5): score 0.30; ORPHANET; 1 papers
- ABCB6 (ATP binding cassette subfamily B member 6 (LAN blood group)): score 0.30; ORPHANET; 1 papers
